microRNA set: negative regulation of circadian rhythm (GO:0042754)
Species: Mus musculus
Database: miEAA, GO Annotations indirect mature

microRNAs (38):
- mmu-miR-362-3p
- mmu-miR-500-3p
- mmu-miR-466a-3p
- mmu-miR-17-5p
- mmu-miR-1930-5p
- mmu-miR-335-3p
- mmu-miR-466e-3p
- mmu-miR-501-3p
- mmu-miR-30e-5p
- mmu-miR-1927
- mmu-miR-1894-5p
- mmu-miR-466o-3p
- mmu-miR-362-5p
- mmu-miR-340-5p
- mmu-miR-466c-3p
- mmu-miR-669a-3p
- mmu-miR-1b-5p
- mmu-miR-7b-5p
- mmu-miR-466m-3p
- mmu-miR-7a-5p
- mmu-miR-329-3p
- mmu-miR-692
- mmu-miR-466f-3p
- mmu-miR-297b-3p
- mmu-miR-466b-3p
- mmu-miR-466p-3p
- mmu-miR-677-5p
- mmu-miR-467g
- mmu-miR-3072-3p
- mmu-miR-669o-3p
- mmu-miR-466i-3p
- mmu-miR-466l-3p
- mmu-miR-466d-3p
- mmu-miR-342-3p
- mmu-miR-377-3p
- mmu-miR-125a-3p
- mmu-miR-669a-3-3p
- mmu-miR-149-5p
